Organism: Xenopus tropicalis
Source: Xenbase phenotype annotations

Genes whose perturbation gives this phenotype (1):
- hpse2 (heparanase 2 (inactive)): morpholino injection PMID:24691552

Phenotype: abnormal motor axon morphology
Any unspecified morphological anomaly of the motor axon, such as, for example, abnormal shape or colour.
Identifier: XPO:0102201
Synonyms: abnormal morphology of motor axon
